H3K36me3_fibroblast of lung_hg19_1
Homo sapiens, Harmonizome dataset ENCODE Transcription Factor Binding Site Profiles

Set type: transcription factor binding site profile
Association: gene-transcription factor binding site profile associations by binding of transcription factor near transcription start site of gene in cell line
Measurement: transcription factor DNA-binding by ChIP-seq

Genes (1602):
A1BG-AS1, ABCA7, ABHD11, ABHD16B, ACADS, ACAT2, ACD, ACKR4, ACP2, ACRBP, ACTR1A, ADAM32, ADAMTS14, ADCY3, ADCY9, ADH1B, ADIRF, ADNP, ADRA1D, AFMID, AGBL5, AGER, AGPAT1, AHNAK2, AIP,
AKR1A1, ALAS1, ALG12, ALKBH6, ALOX12, AMELX, AMELY, ANGPTL7, ANGPTL8, ANKRD30BL, ANO8, ANTKMT, ANXA2R, AP2A1, AP4B1, APBA2, APBA3, APLF, APOBEC3B, APOBEC3D, APOL6, APOLD1, APTX, ARF6, ARFGAP1,
ARHGAP21, ARHGDIA, ARL10, ARL4D, ARL8A, ARMC5, ARPC4, ARPC4-TTLL3, ARSA, ASH2L, ATG4B, ATP10A, ATP5F1C, ATP5ME, ATP6V0E1, ATP6V0E2, ATXN7L1, ATXN7L3, ATXN7L3B, AURKAP1, B4GALT7, BABAM1, BACC1, BAG5, BANF1,
BANP, BAZ2A, BCL3, BICDL3P, BIRC6, BLTP2, BOP1, BRD10, BRD9, BRICD5, BTBD16, BTBD6, BTF3L4, BTN2A1, BYSL, C11orf24, C11ORF48, C12orf57, C14orf132, C18ORF21, C18orf32, C19orf25, C19orf33, C1orf74, C1QTNF12,
C1QTNF3, C1RL-AS1, C22orf39, C6orf120, C8orf33, C8orf58, C8orf76, C9orf43, CALM3, CALR, CAMK2N1, CAPN2, CASS4, CATSPERQ, CAVIN3, CBLN3, CBX5, CBX8, CCDC137, CCDC142, CCDC183, CCDC22, CCDC51, CCDC61, CCDC85B,
CCDC89, CCM2, CCN1, CCN2, CCNF, CCT6A2P, CCT7, CD24, CD248, CD276, CD320, CDC26, CDC27, CDC42EP2, CDC6, CDCA4, CDH11, CDK2AP2, CDK3, CDK7, CDKN2A-AS1, CDKN2AIP, CDR1, CEACAM19, CENPN,
CENPT, CEP104, CEP192, CEP43, CEP76, CEPT1, CETN2, CFAP184, CFAP57, CFL2, CFLAR-AS1, CHD1, CHEK1, CHEK2, CHERP, CHML, CHMP4A, CHST2, CHTOP, CIAO2B, CITED2, CIZ1, CKAP2, CKMT2, CLASRP,
CLDN4, CLEC14A, CLK2, CLTA, CMC2, CMTM1, CNN2, CNOT2, CNOT7, CNP, CNPPD1, CNPY2, CNTD1, CNTRL, COA3, COASY, COL4A2, COQ4, COQ8B, CORO6, CORO7, CORO7-PAM16, COX14, COX7C, COX8A,
CRCP, CREB3L1, CREBZF, CRELD2, CRISPLD2, CRK, CROCCP2, CRYAB, CRYZ, CS, CSKMT, CSNK1G2-AS1, CSTF2T, CTC1, CTDNEP1, CTRL, CTSA, CTXN1, CUEDC1, CUTA, CXCL2, CYB561D1, CYB5D1, CYB5R3, CYBC1,
CYCSP52, CYGB, CYP1B1, DAPK2, DAPK3, DAZAP2, DCAF13, DCLRE1B, DCTN2, DCTN5, DCTPP1, DCXR, DDAH2, DDIT4, DDX24, DDX56, DENND2A, DENND4B, DENND4C, DERA, DERL2, DFFB, DGKD, DGUOK, DHFR2,
DHRS1, DHRS4-AS1, DIP2C-AS1, DISC2, DLEU2, DNAAF2, DNAJA3, DNAJB14, DNAJB9, DNAJC21, DNAJC3, DNAJC4, DNASE1L1, DND1, DOCK1, DOCK7, DOK1, DOP1B, DQX1, DSTNP2, DTX2P1-UPK3BP1-PMS2P11, DUSP1, DUSP3, DUSP5, DUSP6,
DVL1, DVL2, DXO, DYNC1LI2, DYNLT4, DYRK1B, E2F6, EAF1, EBLN2, EBNA1BP2, EBP, EDC4, EDF1, EEF1AKMT1, EEF1G, EEPD1, EGLN2, EGR1, EHD2, EIF1AD, EIF3I, EIF3K, ELF2, ELMOD3, ELP5,
EMC3, EMC9, EME1, ENTREP3, ENY2, ERAL1, ERG28, ERGIC3, ESPL1, ESRRA, EXOC7, EXOC8, EXOG, EXOSC2, EXOSC4, EXOSC6, EXOSC7, FAAP20, FABP3, FAM110A, FAM120B, FAM131A, FAM174C, FAM193A, FAM216A,
FAM24B, FAM24B-CUZD1, FAM32A, FAM43A, FAM50A, FAM50B, FAU, FBRS, FBXL14, FBXL8, FBXO22-AS1, FBXO31, FBXO48, FCER1G, FDX2, FECH, FEM1A, FERMT2, FGF7, FGFRL1, FHL3, FIBCD1, FIBP, FIZ1, FJX1,
FKBP1A, FKBP1A-SDCBP2, FKBP2, FMN1, FOXF1, FOXF2, FOXL1, FOXRED2, FSCN3, FTH1, FTH1P3, FUT4, FZD2, FZD5, FZD7, G6PD, GABARAP, GABPB1-IT1, GABPB2, GADD45B, GALK1, GALNT1, GALNT4, GAMT, GANAB,
GAPVD1, GASK1B, GATD1, GBA1, GBF1, GCNA, GDPD3, GET3, GGA3, GLYR1, GMEB2, GMNN, GNA13, GNAS, GNRH2, GON4L, GORASP1, GP1BB, GPAA1, GPALPP1, GPKOW, GPN3, GPNMB, GPR135, GPR137,
GPR146, GPR180, GPRIN1, GPS1, GPS2, GPX7, GRAMD1A, GREM1, GRN, GSK3B, GSTK1, GSX2, GTF2H1, GTF3C5, GTPBP3, GTPBP6, GUSB, H2AZ1, H3-3B, H3C6, HAUS2, HBQ1, HCCS, HCFC1R1, HCG25,
HDAC3, HDHD3, HEBP2, HELZ2, HERPUD2, HIF1A-AS2, HIGD2A, HLA-E, HMGN2P46, HMGN4, HNRNPA1, HNRNPA1P10, HNRNPA2B1, HOXA3, HOXA5, HOXA7, HOXB2, HOXB3, HOXB6, HPDL, HPS5, HRCT1, HSCB, HSD17B14, HSF1,
HSF5, HSPA13, HSPA5, HSPB1, HSPB2, HSPB2-C11orf52, HSPB7, HTR2B, HTRA4, HUS1, HYAL3, IDH3A, IDH3B, IFI27L1, IFITM2, IFITM3, IGFLR1, IKBKG, IL10RB, IL11RA, IL12A, IL17RC, IL4I1, ILF3, IMPDH2,
INAFM1, INE1, INKA1, INKA2, INPP5A, INPP5B, INPP5E, INPP5K, INSIG1, INTS15, IP6K2, IPO4, IQCN, IRF2BP1, IRF9, ISG20, ISLR, ITFG1, ITFG2, ITGA10, ITPKC, JAM3, JMJD6, JTB, JUN,
JUNB, KANK2, KANSL2, KBTBD4, KBTBD6, KBTBD7, KCNAB3, KCNE4, KCNRG, KCTD12, KDELR3, KDM6B, KHNYN, KIAA0513, KIAA1549L, KIAA1586, KIF4A, KIFC2, KLF16, KLHL9, KLRA1P, KRT10-AS1, KRTCAP2, LAG3, LAMTOR2,
LARS2, LAT, LDOC1, LENEP, LGALS1, LIMK1, LINC00102, LINC00235, LINC00273, LINC00327, LINC00515, LINC00652, LINC02878, LINC02913, LINC03033, LINC03124, LMNB1, LOC100129046, LOC100129518, LOC100130872, LOC100132891, LOC100270804, LOC100288637, LOC100335030, LOC100499489,
LOC100505841, LOC100506469, LOC100506472, LOC100506548, LOC100506713, LOC100506844, LOC100507577, LOC100630918, LOC150776, LOC153684, LOC256880, LOC284009, LOC339874, LOC399815, LOC646862, LOC727896, LOC729603, LOXL1, LPAR6, LRP5L, LRRC37B, LRRC4, LRRC57, LRRC66, LRRN4CL,
LSM11, LYL1, LYRM2, LYSMD1, MAB21L1, MAB21L2, MADD, MAF1, MAMDC2, MAN2B1, MAP1LC3B, MAP3K10, MAPK13, MAPK3, MAPK6, MARVELD2, MAT2A, MBD1, MBD3, MCCD1, MCEE, MCM5, MCRIP1, MDP1, MEAF6,
MED11, MED20, MED26, MEG8, METRN, METTL23, METTL6, MGAT1, MGC16275, MGRN1, MIB2, MICALL1, MIDN, MIMS2, MIR100, MIR103A1, MIR103B1, MIR1178, MIR1185-2, MIR1207, MIR1237, MIR1245A, MIR1245B, MIR1248, MIR1249,
MIR1260B, MIR1296, MIR130A, MIR130B, MIR135A1, MIR141, MIR144, MIR149, MIR1539, MIR17, MIR181A1, MIR181B1, MIR186, MIR18A, MIR1914, MIR192, MIR194-2, MIR195, MIR199B, MIR19A, MIR19B1, MIR200C, MIR20A, MIR21, MIR214,
MIR22, MIR23A, MIR23AHG, MIR24-2, MIR26B, MIR27A, MIR301B, MIR302A, MIR302B, MIR302C, MIR302D, MIR30C1, MIR30C2, MIR31, MIR3117, MIR3120, MIR3129, MIR3130-1, MIR3130-2, MIR3136, MIR3154, MIR3162, MIR3167, MIR3186, MIR32,
MIR3202-1, MIR3202-2, MIR320E, MIR331, MIR33A, MIR3620, MIR3648-1, MIR367, MIR3677, MIR3679, MIR3685, MIR3687-1, MIR381, MIR3916, MIR3926-1, MIR3926-2, MIR3939, MIR3940, MIR424, MIR4263, MIR4271, MIR4273, MIR4292, MIR431, MIR4315-1,
MIR4315-2, MIR4316, MIR4322, MIR4329, MIR4441, MIR4450, MIR4458, MIR4486, MIR4505, MIR4513, MIR4517, MIR451A, MIR451B, MIR455, MIR4632, MIR4636, MIR4642, MIR4648, MIR4653, MIR4657, MIR4658, MIR4659A, MIR4659B, MIR4665, MIR4667,
MIR4672, MIR4676, MIR4680, MIR4694, MIR4700, MIR4712, MIR4717, MIR4721, MIR4730, MIR4732, MIR4740, MIR4742, MIR4747, MIR4748, MIR4750, MIR4751, MIR4754, MIR4757, MIR4759, MIR4765, MIR4773-1, MIR4773-2, MIR4784, MIR487B, MIR497,
MIR503, MIR539, MIR548AI, MIR548D1, MIR548K, MIR553, MIR554, MIR555, MIR570, MIR589, MIR590, MIR601, MIR610, MIR623, MIR628, MIR634, MIR637, MIR641, MIR647, MIR663A, MIR663B, MIR671, MIR711, MIR744, MIR761,
MIR769, MIR770, MIR889, MIR920, MIR92A1, MIR940, MIR941-1, MIR941-2, MIR941-3, MIR941-4, MIR942, MIRLET7D, MITD1, MLLT10P1, MLX, MMAB, MMP14, MORC2, MORN1, MPDU1, MPHOSPH10, MRPL11, MRPL12, MRPL17, MRPL18,
MRPL27, MRPL30, MRPL4, MRPL46, MRPL49, MRPL9, MRPS11, MRPS12, MRPS16, MRPS21, MRPS24, MRPS25, MRPS26, MRPS6, MRPS7, MRRF, MSC, MSH3, MSL3B, MSRB2, MST1R, MT1E, MT1X, MT2A, MTFR1L,
MTG2, MTHFD1L, MTHFS, MTRES1, MTRNR2L2, MTSS2, MUL1, MVK, MVP, MYL5, MYO1G, MZT2A, N4BP2L2, N4BP2L2-IT2, NAA30, NAA38, NAA80, NACA, NACC1, NADSYN1, NBPF1, NBPF10, NBPF15, NCAPH2, NCBP3,
NCS1, NDUFA13, NDUFA6, NDUFAF4, NDUFS3, NDUFV3, NEK3, NELFB, NEURL2, NFYC, NGDN, NGLY1, NICOL1, NIPSNAP1, NIT2, NKAPL, NKIRAS1, NKRF, NLGN2, NLK, NLRP10, NMI, NOL7, NOP16, NOP9,
NPFF, NQO1, NR1H3, NR2C2AP, NRF1, NRSN2, NSUN2, NT5C, NT5C1B, NT5C1B-RDH14, NTN3, NUCB1, NUDCD1, NUDT16, NUDT18, NUFIP1, NUP62, NUPR1, NUS1, NXNL2, NXPH4, OAZ3, OBSL1, OCEL1, ODAD3,
OFD1, OIP5-AS1, OR2F2, OSTC, OXA1L, OXLD1, OXSM, P3H4, P4HB, PABPC1L, PABPN1, PAGR1, PAK6, PALB2, PALM2AKAP2, PAQR4, PAQR6, PAQR7, PARD6A, PARVA, PAXX, PBX2, PCBP1, PCBP1-AS1, PCDHGA6,
PCDHGB4, PCDHGB7, PCED1A, PCGF1, PCOLCE, PCP2, PDF, PDHX, PDLIM4, PDPK1, PDXK, PDXP, PDZD11, PEX10, PEX12, PEX26, PFAS, PGGHG, PHETA2, PHF23, PHF3, PHKB, PHLDA3, PI4KA, PIGB,
PIGY, PIK3C2A, PIM1, PIM2, PITPNM1, PKNOX1, PLBD2, PLCB2, PLEC, PLEKHA2, PLEKHG4, PLP2, PMF1, PMF1-BGLAP, PMS2CL, PMS2P1, POLD4, POLE3, POLE4, POLR1H, POLR2H, POLR2I, POMP, POP7, PP14571,
PPDPF, PPFIA1, PPIA, PPIB, PPM1G, PPM1M, PPP1CA, PPP1R14B, PPP1R15B, PPP1R27, PPP1R37, PPP1R3D, PPP1R3F, PPP3CB, PPP4R2, PPP6C, PPRC1, PQBP1, PRCD, PRDM6, PRDX2, PRDX5, PRKCSH, PRMT2IP, PRMT5,
PRMT6, PRMT7, PROB1, PROCA1, PROSER3, PRPF31, PRPF4, PRPF6, PRPH2, PRR34, PSENEN, PSG4, PSMA6, PSMC3IP, PSME2, PSME3, PTGER1, PTGER4, PTPN2, PTPN6, PTPRA, PTPRCAP, PTPRJ, PTX3, PURA,
PWARSN, PXDN, QRICH2, RAB1B, RAB3A, RAB3D, RABAC1, RABGGTB, RABIF, RABL6, RAC3, RACK1, RAD17, RAD23A, RAD54L2, RAD9A, RANBP10, RANGRF, RAPGEFL1, RBIS, RBM18, RBM38, RBM4, RBM8A, RDH10,
REC8, REP15, RER1, RETSAT, REXO1, RFNG, RHOB, RIN1, RING1, RIT1, RNASEK, RNASEK-C17orf49, RNF113B, RNF151, RNF5P1, RNFT1, ROCK1P1, RPA4, RPL13A, RPL13AP5, RPL13P5, RPL15, RPL17, RPL17-C18orf32, RPL21,
RPL21P28, RPL23, RPL23AP32, RPL23AP64, RPL24, RPL26, RPL29, RPL38, RPL41, RPL6, RPL7, RPL8, RPLP1, RPP25L, RPS12, RPS13, RPS15A, RPS27, RPS27L, RPS5, RPS6KA4, RPS9, RRAGA, RRP7A, RRS1,
RTF2, RTL5, RTL8C, RUNX1, S100A13, SAC3D1, SAMD1, SAP30BP, SARS2, SAT2, SCAF1, SCAMP1, SCAMP3, SCARNA15, SCARNA17, SCARNA2, SCARNA27, SCARNA3, SCARNA5, SCARNA7, SCFD1, SCNM1, SCOC, SCRIB, SDC4,
SDF2, SDF2L1, SDR39U1, SELENOH, SEMA5A, SENP8, SEPHS2, SEPTIN10, SERBP1, SERPINB1, SERPINB8, SERPIND1, SF3B6, SFXN4, SGTA, SH3BP1, SH3GL1P2, SH3TC2, SHANK2, SHARPIN, SIRT7, SLC13A3, SLC22A1, SLC23A3, SLC25A32,
SLC25A5-AS1, SLC27A5, SLC33A2, SLC34A3, SLC35B2, SLC50A1, SLC5A3, SLC6A8, SLC7A6OS, SLED1, SLIT2-IT1, SMAD7, SMDT1, SMG8, SMPD4, SNAP29, SNHG14, SNHG28, SNHG29, SNHG7, SNHG9, SNORA10, SNORA11, SNORA16A, SNORA17A,
SNORA17B, SNORA21, SNORA22, SNORA23, SNORA2B, SNORA31, SNORA33, SNORA38B, SNORA4, SNORA44, SNORA49, SNORA50A, SNORA52, SNORA55, SNORA57, SNORA58, SNORA60, SNORA61, SNORA62, SNORA63, SNORA64, SNORA66, SNORA68, SNORA70, SNORA70B,
SNORA70G, SNORA71A, SNORA71B, SNORA71E, SNORA75, SNORA78, SNORA79, SNORA7B, SNORA81, SNORA9, SNORD100, SNORD101, SNORD107, SNORD113-6, SNORD113-7, SNORD113-9, SNORD114-1, SNORD114-10, SNORD114-11, SNORD114-12, SNORD114-13, SNORD114-15, SNORD114-16, SNORD114-17, SNORD114-18,
SNORD114-19, SNORD114-2, SNORD114-20, SNORD114-21, SNORD114-22, SNORD114-23, SNORD114-24, SNORD114-26, SNORD114-27, SNORD114-28, SNORD114-29, SNORD114-30, SNORD114-31, SNORD114-4, SNORD114-5, SNORD114-6, SNORD114-7, SNORD114-8, SNORD116-2, SNORD116-21, SNORD116-22, SNORD116-23, SNORD116-25, SNORD116-26, SNORD116-3,
SNORD116-6, SNORD116-7, SNORD116-9, SNORD117, SNORD119, SNORD123, SNORD138, SNORD15B, SNORD17, SNORD19B, SNORD1A, SNORD1B, SNORD1C, SNORD20, SNORD21, SNORD22, SNORD25, SNORD26, SNORD27, SNORD28, SNORD29, SNORD30, SNORD31, SNORD32A, SNORD33,
SNORD34, SNORD35A, SNORD35B, SNORD36A, SNORD36C, SNORD38A, SNORD38B, SNORD42A, SNORD44, SNORD45A, SNORD45B, SNORD45C, SNORD46, SNORD47, SNORD49A, SNORD49B, SNORD4A, SNORD4B, SNORD50A, SNORD52, SNORD53, SNORD55, SNORD56, SNORD57, SNORD58A,
SNORD58B, SNORD58C, SNORD59A, SNORD59B, SNORD65, SNORD66, SNORD69, SNORD7, SNORD75, SNORD76, SNORD77, SNORD78, SNORD79, SNORD80, SNORD81, SNORD83B, SNORD86, SNORD88A, SNORD88B, SNORD88C, SNORD97, SNORD99, SNRNP40, SNRPB, SNX16,
SNX18, SNX21, SOAT2, SOCS3, SOCS6, SOWAHC, SPAG5, SPAG5-AS1, SPART, SPCS2, SPHAR, SPON2, SPRED3, SPRTN, SPRY1, SPRY3, SPTAN1, SRD5A1, SRF, SRM, SRSF6, SRSF7, SSR2, ST20-AS1, ST20-MTHFS,
ST7-OT3, STING1, STON2, STPG4, STX4, STX7, SUGT1, SUMO4, SUPT6H, SUSD1, SYCE1L, SYF2, SYTL2, TAB1, TADA3, TAF2, TAF7, TAFAZZIN, TAS2R19, TAS2R5, TATDN2, TBC1D13, TBCC, TBX2, TBX6,
TCEAL3, TCEAL8, TCEAL9, TCF20, TCTN2, TDP1, TEDC2, TERB1, TERF2, TESK1, TET3, TEX261, TEX38, TFPT, TGFBR2, TGFBRAP1, TGM1, THAP11, THAP4, THAP5, THG1L, THOC6, THOP1, THRSP, THSD4,
THUMPD3, TIAM2, TICAM2, TIMM10, TIMM17B, TK1, TLE5, TM4SF4, TM7SF2, TM9SF1, TM9SF2, TMA7, TMBIM6, TMCO1, TMED10P1, TMED4, TMED6, TMEM106A, TMEM119, TMEM120A, TMEM134, TMEM141, TMEM147, TMEM14B, TMEM14EP,
TMEM185B, TMEM223, TMEM234, TMSB10, TMSB4X, TMSB4Y, TNFRSF14, TNIP1, TOE1, TOMM34, TOR1AIP1, TOR4A, TPM4, TRADD, TRAPPC1, TRAPPC2, TRAPPC5, TRIM4, TRIM44, TRIM5, TRIM65, TRIOBP, TRIP13, TRMT1, TRMT10C,
TRMT112, TRNAU1AP, TRUB2, TSPAN3, TSPYL4, TSPYL5, TSR2, TSSK4, TSSK6, TSTD1, TTC21A, TTC31, TTLL11, TTLL5, TTTY10, TTTY12, TTTY13, TUBA1B, TUBB2A, TUBGCP2, TUG1, TULP3, TXLNGY, TXNDC12, TXNRD3,
TYRO3P, TYW3, U2AF1L4, UBA52, UBALD1, UBB, UBC, UBE2A, UBE2L6, UBE2S, UBE2V1, UBL4A, UBN1, UBQLN2, UCKL1-AS1, UCN, UPF3A, UPK1A, UQCC3, UQCR11, URB2, USE1, USP21, USP9Y, UTP14C,
UTP20, UXT, VAPB, VEGFB, VEGFD, VEZF1, VPS11, VPS16, VPS18, VPS37A, VPS39, VPS4A, VTI1A, WASH2P, WDR18, WDR27, WDR36, WDR37, WDR83, WDR83OS, WDR97, WNK1, WNK4, WNT5B, XRCC1,
XRRA1, YDJC, YIF1A, YJU2, YOD1, YPEL3, YWHAQ, YY1, YY2, ZBTB20-AS1, ZBTB3, ZC3H10, ZC3HAV1, ZCCHC17, ZCCHC3, ZCCHC4, ZDHHC3, ZDHHC6, ZFAND1, ZFAND5, ZFAT, ZFP28, ZGLP1, ZMIZ2, ZNF137P,
ZNF181, ZNF202, ZNF211, ZNF213, ZNF217, ZNF251, ZNF26, ZNF266, ZNF268, ZNF283, ZNF302, ZNF383, ZNF394, ZNF436-AS1, ZNF439, ZNF446, ZNF449, ZNF469, ZNF470, ZNF490, ZNF496, ZNF500, ZNF511, ZNF512B, ZNF513,
ZNF542P, ZNF557, ZNF561, ZNF577, ZNF579, ZNF584, ZNF586, ZNF593, ZNF598, ZNF609, ZNF654, ZNF674, ZNF689, ZNF696, ZNF7, ZNF747, ZNF76, ZNF768, ZNF771, ZNF773, ZNF777, ZNF785, ZNF791, ZNF8, ZNF805,
ZNF865, ZNHIT2
